RANBP2 (Homo sapiens): relations recorded in curated interaction databases

RANBP2 interacts with ACE2 (BioGRID) [PMID 36057605]; ADAR (BioGRID) [PMID 32433965]; ADGRG2 (HPRD) [PMID 15174051]; ADRA1B (HPRD) [PMID 15174051]; ADRB2 (BioGRID) [PMID 23798571]; AGA (HPRD) [PMID 15174051]; AHCTF1 (IntAct) [PMID 24315095]; AHSG (HPRD) [PMID 15174051]; AIRE (BioGRID) [PMID 20085707]; AK3 (BioGRID) [PMID 31536960]; AKAP13 (IntAct/BioGRID) [PMID 20936779]; ALB (IntAct/BioGRID/HPRD) [PMID 15174051]; AMPD3 (HPRD) [PMID 15174051]; ANKRD55 (BioGRID) [PMID 31620119]; AP1M1 (HPRD) [PMID 15174051]; AP4E1 (HPRD) [PMID 15174051]; APBB1 (IntAct) [PMID 24284412]; APC (IntAct/BioGRID) [PMID 19654215, 20936779, 29045831]; APOA1 (HPRD) [PMID 15174051]; APOA2 (HPRD) [PMID 15174051]; APOA4 (HPRD) [PMID 15174051]; APOC1 (HPRD) [PMID 15174051]; APOC2 (HPRD) [PMID 15174051]; APOC3 (HPRD) [PMID 15174051]; APOE (HPRD) [PMID 15174051].
RANBP2 interacts with ARGLU1 (BioGRID) [PMID 35271311]; ARID4B (IntAct/BioGRID) [PMID 20936779]; ARRB2 (BioGRID) [PMID 33649538]; ATG16L1 (BioGRID) [PMID 30196744]; ATM (HPRD) [PMID 15174051]; AURKB (IntAct/BioGRID) [PMID 32707033]; AXIN1 (IntAct) [PMID 22682247]; B2M (IntAct/BioGRID) [PMID 28514442, 33961781]; BAG3 (BioGRID) [PMID 23824909]; BAP1 (BioGRID) [PMID 35446349]; BBC3 (HPRD) [PMID 15174051]; BCL2L1 (BioGRID) [PMID 27684187]; BICD2 (IntAct/DIP/BioGRID) [PMID 20386726, 28718761, 35831314]; BIN1 (IntAct) [PMID 31413325]; BIRC3 (BioGRID) [PMID 30948266]; BMI1 (BioGRID) [PMID 24457600]; BRD4 (BioGRID) [PMID 32416067]; BTF3 (BioGRID) [PMID 33644029]; C7orf25 (IntAct) [PMID 37219487]; CABLES1 (HPRD) [PMID 15174051]; CALM1 (BioGRID) [PMID 15840729]; CALM2 (BioGRID) [PMID 15840729]; CALM3 (BioGRID) [PMID 15840729]; CAMTA1 (HPRD) [PMID 15174051]; CCDC8 (BioGRID) [PMID 24711643].
RANBP2 interacts with CCNF (BioGRID) [PMID 36114006]; CDC34 (BioGRID) [PMID 29564676]; CDC45 (HPRD) [PMID 15174051]; CDC5L (IntAct/BioGRID) [PMID 20467437]; CDC73 (BioGRID) [PMID 15632063]; CDCA8 (BioGRID) [PMID 18946085]; CDCP1 (HPRD) [PMID 15174051]; CEBPA (BioGRID) [PMID 18239623, 34298689]; CEP170 (DIP) [PMID 20386726]; CEP44 (HPRD) [PMID 15174051]; CEP63 (IntAct) [PMID 35709258]; CERT1 (BioGRID) [PMID 26344197]; CFB (HPRD) [PMID 15174051]; CFD (HPRD) [PMID 15174051]; CFH (HPRD) [PMID 15174051]; CFTR (IntAct/BioGRID) [PMID 26618866, 36012204]; CHERP (BioGRID) [PMID 35271311]; CHFR (BioGRID) [PMID 19182791]; CHKB (HPRD) [PMID 15174051]; CHMP2A (BioGRID) [PMID 22939629]; CIC (BioGRID) [PMID 29844126]; CIT (BioGRID) [PMID 31586073]; CLASP2 (DIP) [PMID 20386726]; CLCA2 (HPRD) [PMID 15174051]; CLEC16A (BioGRID) [PMID 36538041].
RANBP2 interacts with CLIP1 (BioGRID) [PMID 35271311]; CLTC (BioGRID) [PMID 26344197]; CNOT1 (HPRD) [PMID 15174051]; COL17A1 (BioGRID) [PMID 35831314]; COMTD1 (BioGRID) [PMID 26186194, 33961781]; CRB1 (HPRD) [PMID 15174051]; CROT (HPRD) [PMID 15174051]; CRY2 (BioGRID) [PMID 25756610]; CSAG2 (IntAct) [PMID 32761762]; CSAG3 (IntAct) [PMID 32761762]; CST3 (HPRD) [PMID 15174051]; CTDSPL2 (IntAct/BioGRID) [PMID 27880917]; CTNNB1 (BioGRID) [PMID 27684187]; CTSL (HPRD) [PMID 15174051]; CTTN (BioGRID) [PMID 35831314]; CUL1 (BioGRID) [PMID 21988832]; CUL2 (IntAct/BioGRID) [PMID 21145461]; CUL3 (BioGRID) [PMID 35563538]; CUL7 (BioGRID) [PMID 24711643]; CWF19L2 (BioGRID) [PMID 35271311]; DAXX (BioGRID) [PMID 32545337]; DCD (HPRD) [PMID 15174051]; DCPS (BioGRID) [PMID 29478914]; DDX17 (BioGRID) [PMID 22939629]; DDX39A (BioGRID) [PMID 32393512].
RANBP2 interacts with DERL1 (HPRD) [PMID 15174051]; DGKG (HPRD) [PMID 15174051]; DHRS9 (HPRD) [PMID 17911097]; DHX15 (BioGRID) [PMID 22939629, 35271311]; DHX38 (IntAct) [PMID 37219487]; DHX9 (BioGRID) [PMID 22939629]; DICER1 (HPRD) [PMID 15174051]; DMD (HPRD) [PMID 15174051]; DNAAF3 (IntAct/BioGRID) [PMID 30021884]; DOT1L (BioGRID) [PMID 35850772]; DUSP2 (BioGRID) [PMID 28675297]; DYRK2 (IntAct) [PMID 32707033]; EED (BioGRID) [PMID 24457600]; EEF1A1 (BioGRID) [PMID 22939629]; EFTUD2 (BioGRID) [PMID 26344197, 28515276]; EGLN3 (BioGRID) [PMID 26972000]; EIF5A (BioGRID) [PMID 35831314]; EMC1 (BioGRID) [PMID 27342126]; EMC2 (BioGRID) [PMID 27342126]; EPB41L2 (BioGRID) [PMID 35831314]; ERBB2 (IntAct) [PMID 16314522]; ESR1 (IntAct/BioGRID) [PMID 31527615]; ESR2 (BioGRID) [PMID 29509190]; ESRP1 (BioGRID) [PMID 33961781]; EVI5 (DIP) [PMID 20386726].
RANBP2 interacts with EZH2 (BioGRID) [PMID 27634302]; F2 (HPRD) [PMID 15174051]; F7 (HPRD) [PMID 15174051]; FANCD2 (BioGRID) [PMID 31180492]; FBXW11 (BioGRID) [PMID 25515538]; FGA (HPRD) [PMID 15174051]; FHOD1 (IntAct/BioGRID) [PMID 20936779]; FLNA (BioGRID) [PMID 22939629]; FN1 (HPRD) [PMID 15174051]; FOXB1 (IntAct/BioGRID) [PMID 25609649]; FOXL1 (IntAct/BioGRID) [PMID 25609649]; FOXQ1 (IntAct/BioGRID) [PMID 25609649]; FRK (IntAct/BioGRID) [PMID 32707033]; G3BP1 (IntAct) [PMID 34901782]; GABARAPL2 (IntAct) [PMID 20562859]; GABBR1 (HPRD) [PMID 15174051]; GAPDH (BioGRID) [PMID 35831314]; GARIN5B (HPRD) [PMID 15174051]; GBF1 (BioGRID) [PMID 31519766]; GCN1 (HPRD) [PMID 15174051]; GFAP (HPRD) [PMID 15174051]; GJC2 (HPRD) [PMID 15174051]; GPS1 (BioGRID) [PMID 35831314]; GRAP2 (HPRD) [PMID 15174051]; GRB7 (BioGRID) [PMID 34718347].
RANBP2 interacts with GSN (HPRD) [PMID 15174051]; H2AX (BioGRID) [PMID 28242625]; H2BC3 (BioGRID) [PMID 27248496]; H4C1 (BioGRID) [PMID 27248496, 30804502]; H4C11 (BioGRID) [PMID 27248496, 30804502]; H4C12 (BioGRID) [PMID 27248496, 30804502]; H4C13 (BioGRID) [PMID 27248496, 30804502]; H4C14 (BioGRID) [PMID 27248496, 30804502]; H4C15 (BioGRID) [PMID 27248496, 30804502]; H4C16 (BioGRID) [PMID 27248496, 30804502]; H4C2 (BioGRID) [PMID 27248496, 30804502]; H4C3 (BioGRID) [PMID 27248496, 30804502]; H4C4 (BioGRID) [PMID 27248496, 30804502]; H4C5 (BioGRID) [PMID 27248496, 30804502]; H4C6 (BioGRID) [PMID 27248496, 30804502]; H4C8 (BioGRID) [PMID 27248496, 30804502]; H4C9 (BioGRID) [PMID 27248496, 30804502]; HDAC1 (BioGRID) [PMID 34709266]; HDAC4 (BioGRID/HPRD) [PMID 12032081, 27684187, 31040226]; HNRNPC (BioGRID) [PMID 26344197, 35831314]; HNRNPF (BioGRID) [PMID 22939629]; HNRNPH1 (BioGRID) [PMID 22939629]; HNRNPK (BioGRID) [PMID 22939629]; HNRNPM (BioGRID) [PMID 22939629, 35831314]; HP (HPRD) [PMID 15174051].
RANBP2 interacts with HPX (HPRD) [PMID 15174051]; HSCB (IntAct/BioGRID) [PMID 28380382]; HSF1 (BioGRID) [PMID 36339263]; HSPA1L (BioGRID) [PMID 22939629]; HSPA8 (BioGRID) [PMID 27684187, 32687490]; HSPD1 (IntAct/BioGRID) [PMID 30021884]; HTRA4 (IntAct/BioGRID) [PMID 31470122]; IER2 (BioGRID) [PMID 26186194]; IFT140 (IntAct/BioGRID) [PMID 20936779]; IGDCC4 (HPRD) [PMID 15174051]; IGHG1 (HPRD) [PMID 15174051]; IGKC (HPRD) [PMID 15174051]; IK (BioGRID) [PMID 22939629]; ILF2 (BioGRID) [PMID 22939629]; INTS6 (IntAct) [PMID 37219487]; IPO5 (BioGRID/HPRD) [PMID 9114010, 26344197, 35271311]; ITGA2 (HPRD) [PMID 15174051]; ITGB5 (HPRD) [PMID 15174051]; ITIH1 (HPRD) [PMID 15174051]; ITPR3 (BioGRID) [PMID 35271311]; JARID2 (HPRD) [PMID 15174051]; JUN (IntAct) [PMID 25609649]; KATNAL2 (IntAct) [PMID 26929214]; KBTBD4 (BioGRID) [PMID 33417871]; KCNMA1 (HPRD) [PMID 15174051].
RANBP2 interacts with KDF1 (BioGRID) [PMID 32239614]; KDM1A (BioGRID) [PMID 34709266]; KIF14 (BioGRID) [PMID 31586073]; KIF1B (DIP) [PMID 20386726]; KIF1C (DIP) [PMID 20386726]; KIF20A (BioGRID) [PMID 31586073]; KIF3A (BioGRID) [PMID 19654215]; KIF3B (BioGRID) [PMID 9733766]; KIF5B (IntAct/BioGRID) [PMID 17887960, 19305391]; KIF5C (BioGRID) [PMID 17887960]; KIFAP3 (BioGRID) [PMID 19654215]; KLK3 (HPRD) [PMID 15174051]; KPNA1 (BioGRID) [PMID 10473610]; KPNA2 (BioGRID) [PMID 21988832, 33961781]; KPNA3 (BioGRID) [PMID 35271311]; KPNA4 (BioGRID) [PMID 35271311]; KPNB1 (IntAct/BioGRID/HPRD) [PMID 8909533, 9398662, 10473610, 11266456, 12894213, 16314522 and 2 more]; KRT1 (HPRD) [PMID 15174051]; KRT10 (HPRD) [PMID 15174051]; KRT13 (HPRD) [PMID 15174051]; KRT14 (HPRD) [PMID 15174051]; KRT16 (HPRD) [PMID 15174051]; KRT5 (HPRD) [PMID 15174051]; KRT6A (HPRD) [PMID 15174051]; KRT6B (HPRD) [PMID 15174051].
RANBP2 interacts with KRT9 (HPRD) [PMID 15174051]; LAT (HPRD) [PMID 15174051]; LDB3 (HPRD) [PMID 15174051]; LGALS9 (BioGRID) [PMID 31995728]; LGR4 (BioGRID) [PMID 24639526]; LMBR1L (BioGRID) [PMID 31073040]; LMNA (BioGRID) [PMID 22412018]; LMNB1 (BioGRID) [PMID 35271311]; LRPAP1 (IntAct/BioGRID) [PMID 20936779]; LRRK2 (IntAct) [PMID 23075850, 31046837]; M6PR (BioGRID) [PMID 22939629]; MAGEA3 (BioGRID) [PMID 31267705]; MAP1LC3B (IntAct) [PMID 20562859]; MAP2K7 (BioGRID) [PMID 26364603]; MAPRE1 (BioGRID) [PMID 35271311]; MATR3 (BioGRID) [PMID 22939629]; MAU2 (BioGRID) [PMID 31010829]; MCM2 (BioGRID) [PMID 25963833]; MDM2 (BioGRID/HPRD) [PMID 12393906, 29295817]; MED13 (BioGRID) [PMID 26344197]; MIA2 (HPRD) [PMID 15174051]; MMGT1 (BioGRID) [PMID 27342126, 35271311]; MMS19 (BioGRID) [PMID 22678362]; MOB3C (BioGRID) [PMID 37536630]; MYBPC2 (IntAct/BioGRID) [PMID 23414517].
RANBP2 interacts with MYC (IntAct/BioGRID) [PMID 17314511, 29467282, 36424410]; MYH9 (DIP) [PMID 20386726]; MYL4 (HPRD) [PMID 15174051]; MYO1C (DIP) [PMID 20386726]; NAA40 (BioGRID) [PMID 33916271]; NBEAL2 (IntAct) [PMID 29187380]; NCOA3 (HPRD) [PMID 15174051]; NDN (BioGRID) [PMID 32529326]; NEDD9 (IntAct) [PMID 20360068]; NEMP1 (IntAct/BioGRID) [PMID 28514442, 33961781]; NFATC2 (BioGRID) [PMID 27637333]; NFKBIA (BioGRID) [PMID 32391793, 32912968]; NGB (BioGRID) [PMID 31405213]; NLK (IntAct/BioGRID) [PMID 23602568]; NLRC4 (HPRD) [PMID 15174051]; NPHS1 (HPRD) [PMID 15174051]; NPIPB6 (BioGRID) [PMID 33961781]; NR2C2 (BioGRID) [PMID 30463901]; NUMA1 (BioGRID) [PMID 35271311]; NUP107 (IntAct/BioGRID) [PMID 24315095, 24927568, 26496610, 35831314]; NUP133 (IntAct/BioGRID) [PMID 24315095, 24927568, 35831314]; NUP153 (IntAct/BioGRID) [PMID 7603572, 26496610, 35831314]; NUP155 (IntAct) [PMID 24315095]; NUP160 (IntAct/BioGRID) [PMID 24315095, 24927568, 35831314]; NUP188 (IntAct) [PMID 24315095].
RANBP2 interacts with NUP205 (IntAct/BioGRID) [PMID 24315095, 35831314]; NUP214 (BioGRID) [PMID 7603572, 35271311]; NUP35 (IntAct/BioGRID) [PMID 24315095, 24927568]; NUP43 (IntAct/BioGRID) [PMID 24315095, 24927568, 26912792]; NUP50 (BioGRID) [PMID 26186194]; NUP58 (IntAct/BioGRID) [PMID 26496610]; NUP62 (IntAct/BioGRID/HPRD) [PMID 11266456, 16730000, 24315095, 35831314]; NUP85 (IntAct/BioGRID) [PMID 24315095, 24927568]; NUP88 (IntAct/BioGRID) [PMID 24315095, 35831314]; NUP93 (IntAct/DIP/BioGRID) [PMID 20386726, 24315095, 35831314]; NUP98 (BioGRID) [PMID 35831314]; NUPR1 (BioGRID) [PMID 32780723]; NUSAP1 (IntAct/BioGRID) [PMID 26186194, 28514442]; NUTF2 (BioGRID) [PMID 35271311]; NXF1 (IntAct/BioGRID) [PMID 10668806, 16314397, 18596238, 20123736, 26344197, 31375530]; NXT2 (BioGRID) [PMID 35271311]; OBSL1 (BioGRID/HPRD) [PMID 15174051, 24711643]; OPN1LW (BioGRID/HPRD) [PMID 8857542]; OR2T6 (HPRD) [PMID 15174051]; OR3A2 (HPRD) [PMID 15174051]; OR8D2 (HPRD) [PMID 15174051]; PALB2 (HPRD) [PMID 15174051]; PCDH1 (HPRD) [PMID 15174051]; PCED1B (HPRD) [PMID 15174051]; PCNA (BioGRID) [PMID 32900933].
RANBP2 interacts with PDE4B (HPRD) [PMID 15174051]; PDLIM3 (IntAct/BioGRID) [PMID 23414517]; PDZRN4 (HPRD) [PMID 15174051]; PEG3 (HPRD) [PMID 15174051]; PF4V1 (HPRD) [PMID 15174051]; PHF21A (BioGRID) [PMID 34709266]; PHLDB2 (DIP) [PMID 20386726]; PHLPP1 (BioGRID) [PMID 33397691]; PIH1D1 (BioGRID) [PMID 28515276]; PINK1 (BioGRID) [PMID 31300519]; PIP (BioGRID) [PMID 33961781]; PLA2G4F (HPRD) [PMID 15174051]; PLAG1 (HPRD) [PMID 15174051]; PLBD1 (IntAct/BioGRID) [PMID 30021884]; PLEKHA4 (BioGRID) [PMID 31091453]; PLK1 (IntAct/BioGRID) [PMID 26291670, 32707033]; PML (BioGRID) [PMID 22155184]; POLR1D (BioGRID) [PMID 35271311]; POLR1E (BioGRID) [PMID 35271311]; POM121 (IntAct) [PMID 24315095]; POU6F2 (HPRD) [PMID 15174051]; PPBP (HPRD) [PMID 15174051]; PPM1D (IntAct/BioGRID) [PMID 27880917]; PPP1R12A (BioGRID) [PMID 35831314]; PRC1 (BioGRID) [PMID 31586073].
RANBP2 interacts with PRG4 (HPRD) [PMID 15174051]; PRKACB (BioGRID) [PMID 34244791]; PRKDC (BioGRID) [PMID 22939629]; PRKN (IntAct/BioGRID/HPRD) [PMID 16332688, 35256949, 35509820]; PRMT5 (BioGRID) [PMID 26658161]; PRPF8 (BioGRID) [PMID 26344197]; PRSS3 (HPRD) [PMID 15174051]; PSMC2 (HPRD) [PMID 17911097]; PSMC6 (HPRD) [PMID 17911097]; PSMD1 (BioGRID) [PMID 9733766]; PSMD4 (HPRD) [PMID 17911097]; PTEN (BioGRID) [PMID 31685992]; PTGES3 (BioGRID) [PMID 26344197]; QTRT2 (HPRD) [PMID 15174051]; RAB10 (BioGRID) [PMID 35831314]; RAD50 (IntAct/BioGRID) [PMID 30021884]; RAE1 (BioGRID) [PMID 35831314]; RALB (IntAct/BioGRID) [PMID 31980649]; RALY (BioGRID) [PMID 26344197]; RAN (BIND/IntAct/BioGRID) [PMID 7603572, 10078529, 10318915, 11470507, 20547757, 21988832 and 5 more]; RANBP1 (BioGRID) [PMID 35271311]; RANBP3 (HPRD) [PMID 15174051]; RANGAP1 (IntAct/DIP/BioGRID/HPRD) [PMID 9019411, 11709548, 11854305, 12192048, 15037602, 16204249 and 7 more]; RAPGEF3 (BioGRID) [PMID 20547757, 21670213]; RBM17 (BioGRID) [PMID 35271311].
RANBP2 interacts with RBMX2 (BioGRID) [PMID 35271311]; RBX1 (BioGRID) [PMID 30349055]; RCC1 (IntAct/BioGRID) [PMID 26186194, 28514442, 33961781]; RCHY1 (BioGRID) [PMID 34091597]; RCOR1 (BioGRID) [PMID 34709266]; RECQL4 (BioGRID) [PMID 29229926]; RECQL5 (BioGRID) [PMID 32900933]; RESF1 (HPRD) [PMID 15174051]; RGPD1 (BioGRID) [PMID 33961781]; RGPD2 (BioGRID) [PMID 33961781]; RHBDD1 (BioGRID) [PMID 31177093]; RHBDF2 (BioGRID) [PMID 31177093]; RLF (HPRD) [PMID 15174051]; RMC1 (IntAct/BioGRID) [PMID 33144569]; RNF113A (BioGRID) [PMID 35819319]; RNF2 (BioGRID) [PMID 24457600]; RNF31 (BioGRID) [PMID 27545878]; RNF4 (BioGRID) [PMID 29180619]; RNF43 (BioGRID) [PMID 34702444]; RPLP0 (BioGRID) [PMID 26344197]; RPS14 (BioGRID) [PMID 22939629]; RPS19 (BioGRID) [PMID 35831314]; RPS6KL1 (IntAct/BioGRID) [PMID 32707033]; RRP7A (BioGRID) [PMID 22939629]; RRS1 (BioGRID) [PMID 22939629].
RANBP2 interacts with RSAD2 (BioGRID) [PMID 31812350]; RSRC1 (BioGRID) [PMID 35271311]; RUFY1 (BioGRID) [PMID 36282215]; RYR2 (HPRD) [PMID 15174051]; S100A6 (BioGRID) [PMID 33961781]; SACS (HPRD) [PMID 15174051]; SCAF1 (HPRD) [PMID 15174051]; SCGN (BioGRID) [PMID 26186194]; SCN5A (HPRD) [PMID 15174051]; SEC61B (HPRD) [PMID 15174051]; SEH1L (IntAct/BioGRID) [PMID 24315095, 26496610]; SEMA6C (HPRD) [PMID 15174051]; SENP1 (BioGRID) [PMID 22194619]; SERF2 (HPRD) [PMID 17911097]; SERPING1 (HPRD) [PMID 15174051]; SETX (HPRD) [PMID 15174051]; SF3B1 (BioGRID) [PMID 35271311]; SF3B2 (BioGRID) [PMID 35271311]; SGO2 (HPRD) [PMID 15174051]; SH3BP5 (HPRD) [PMID 15174051]; SIRT6 (BioGRID) [PMID 34244565]; SIRT7 (BioGRID) [PMID 22586326]; SLA2 (HPRD) [PMID 15174051]; SLC1A5 (HPRD) [PMID 15174051]; SLC25A1 (BioGRID) [PMID 27684187].
RANBP2 interacts with SLC25A13 (HPRD) [PMID 15174051]; SLC9A8 (HPRD) [PMID 15174051]; SLFN11 (BioGRID) [PMID 33536335]; SLX4 (BioGRID) [PMID 37071664]; SMARCA5 (BioGRID) [PMID 35831314]; SMC5 (IntAct) [PMID 36373674]; SMU1 (BioGRID) [PMID 22939629]; SNRNP200 (BioGRID) [PMID 26344197]; SNRNP70 (BioGRID) [PMID 35831314]; SNRPA1 (BioGRID) [PMID 35271311]; SNW1 (IntAct/BioGRID) [PMID 20467437]; SORBS3 (HPRD) [PMID 15174051]; SP100 (BioGRID) [PMID 11792325, 15608651]; SPAST (HPRD) [PMID 15174051]; SPATA31A7 (HPRD) [PMID 15174051]; SREBF2 (IntAct) [PMID 18845677]; SRRM1 (BioGRID) [PMID 26344197]; SRSF6 (BioGRID) [PMID 35271311]; SSRP1 (BioGRID) [PMID 35271311]; ST13 (HPRD) [PMID 15174051]; STAU1 (BioGRID) [PMID 36232890]; STIP1 (BioGRID) [PMID 33239621]; STK32C (IntAct/BioGRID) [PMID 32707033]; STK4 (IntAct) [PMID 23386615]; SUB1 (BioGRID) [PMID 35271311].
RANBP2 interacts with SUGP1 (BioGRID) [PMID 35271311]; SUMO1 (BIND/IntAct/BioGRID/HPRD) [PMID 9019411, 15608651, 16524884, 18359863, 19785004, 22194619 and 2 more]; SUMO2 (IntAct/BioGRID) [PMID 16524884, 22194619, 32786267]; SUPT16H (BioGRID) [PMID 35271311]; SUZ12 (BioGRID) [PMID 24457600, 27634302]; SYNE3 (BioGRID) [PMID 34079125]; TAF1 (IntAct/BioGRID) [PMID 20936779]; TBX5 (BioGRID) [PMID 35182466]; TES (BioGRID) [PMID 28378594]; THRAP3 (HPRD) [PMID 15174051]; TIAM1 (HPRD) [PMID 15174051]; TIPARP (BioGRID) [PMID 35439318]; TLN2 (HPRD) [PMID 15174051]; TMEM115 (HPRD) [PMID 15174051]; TNFSF13B (IntAct/BioGRID) [PMID 30833792]; TNIP2 (BioGRID) [PMID 27609421]; TNPO1 (BioGRID) [PMID 35271311]; TNPO3 (BioGRID) [PMID 35831314]; TOP2A (IntAct/BioGRID) [PMID 18394993, 26344197]; TOP2B (BioGRID) [PMID 18394993]; TP53 (BioGRID) [PMID 22194619, 29379164, 34795231]; TPR (BioGRID) [PMID 35831314]; TPT1 (BioGRID) [PMID 28846114]; TRADD (IntAct/BioGRID) [PMID 30561431]; TRAF3IP3 (IntAct/BioGRID) [PMID 28514442, 33961781].
RANBP2 interacts with TRAPPC11 (HPRD) [PMID 15174051]; TRIM28 (BioGRID) [PMID 29955894]; TRIM33 (BioGRID) [PMID 36261009]; TRIM55 (BioGRID) [PMID 22939629]; TRIM67 (BioGRID) [PMID 36215168]; TSC22D1 (HPRD) [PMID 15174051]; TTN (HPRD) [PMID 15174051]; TTPAL (HPRD) [PMID 15174051]; TTR (HPRD) [PMID 15174051]; TUBB (BioGRID) [PMID 26344197]; TUBB4B (BioGRID) [PMID 35271311, 35831314]; U2SURP (BioGRID) [PMID 35271311]; UBA2 (BioGRID) [PMID 26261240]; UBE2I (BIND/IntAct/BioGRID/HPRD) [PMID 11709548, 11792325, 12192048, 15037602, 15378033, 15608651 and 11 more]; UBE2L6 (BioGRID) [PMID 27684187]; UBE2M (BioGRID) [PMID 26364603]; UBTD1 (BioGRID) [PMID 24211586]; UQCRC2 (BioGRID) [PMID 26344197]; VCP (BioGRID) [PMID 26344197]; VIRMA (BioGRID) [PMID 29507755]; WAS (BioGRID) [PMID 26261240]; WDR5 (BioGRID) [PMID 33022573]; WDR76 (BioGRID) [PMID 27248496]; WNK1 (BioGRID) [PMID 35271311]; XPO1 (BioGRID/HPRD) [PMID 10601307, 23729730, 35271311].
RANBP2 interacts with XPO4 (BioGRID) [PMID 35271311]; XPO7 (BioGRID) [PMID 35831314]; XPOT (BioGRID/HPRD) [PMID 12138183, 35831314]; ZACN (BioGRID) [PMID 26186194]; ZDHHC5 (IntAct) [PMID 31402609]; ZNF232 (HPRD) [PMID 15174051]; ZNF292 (HPRD) [PMID 15174051]; ZNF746 (BioGRID) [PMID 25315684]; ZRANB1 (BioGRID) [PMID 35944360].
RANBP2 is in a complex with AAAS (IntAct) [PMID 12791264, 14681455, 23090414, 24315095, 26416747, 27016207 and 3 more]; AHCTF1 (IntAct) [PMID 12791264, 14681455, 23090414, 24315095, 26416747, 27016207 and 3 more]; GLE1 (IntAct) [PMID 12791264, 14681455, 23090414, 24315095, 26416747, 27016207 and 3 more]; NDC1 (IntAct) [PMID 12791264, 14681455, 23090414, 24315095, 26416747, 27016207 and 3 more]; NUP107 (IntAct) [PMID 12791264, 14681455, 23090414, 24315095, 26416747, 27016207 and 3 more]; NUP133 (IntAct) [PMID 12791264, 14681455, 23090414, 24315095, 26416747, 27016207 and 3 more]; NUP153 (IntAct) [PMID 12791264, 14681455, 23090414, 24315095, 26416747, 27016207 and 3 more]; NUP155 (IntAct) [PMID 12791264, 14681455, 23090414, 24315095, 26416747, 27016207 and 3 more]; NUP160 (IntAct) [PMID 12791264, 14681455, 23090414, 24315095, 26416747, 27016207 and 3 more]; NUP188 (IntAct) [PMID 12791264, 14681455, 23090414, 24315095, 26416747, 27016207 and 3 more]; NUP205 (IntAct) [PMID 12791264, 14681455, 23090414, 24315095, 26416747, 27016207 and 3 more]; NUP210 (IntAct) [PMID 12791264, 14681455, 23090414, 24315095, 26416747, 27016207 and 3 more]; NUP214 (IntAct) [PMID 12791264, 14681455, 23090414, 24315095, 26416747, 27016207 and 3 more]; NUP35 (IntAct) [PMID 12791264, 14681455, 23090414, 24315095, 26416747, 27016207 and 3 more]; NUP37 (IntAct) [PMID 12791264, 14681455, 23090414, 24315095, 26416747, 27016207 and 3 more]; NUP42 (IntAct) [PMID 12791264, 14681455, 23090414, 24315095, 26416747, 27016207 and 3 more]; NUP43 (IntAct) [PMID 12791264, 14681455, 23090414, 24315095, 26416747, 27016207 and 3 more]; NUP50 (IntAct) [PMID 12791264, 14681455, 23090414, 24315095, 26416747, 27016207 and 3 more]; NUP54 (IntAct) [PMID 12791264, 14681455, 23090414, 24315095, 26416747, 27016207 and 3 more]; NUP58 (IntAct) [PMID 12791264, 14681455, 23090414, 24315095, 26416747, 27016207 and 3 more]; NUP62 (IntAct) [PMID 12791264, 14681455, 23090414, 24315095, 26416747, 27016207 and 3 more]; NUP85 (IntAct) [PMID 12791264, 14681455, 23090414, 24315095, 26416747, 27016207 and 3 more]; NUP88 (IntAct) [PMID 12791264, 14681455, 23090414, 24315095, 26416747, 27016207 and 3 more]; NUP93 (IntAct) [PMID 12791264, 14681455, 23090414, 24315095, 26416747, 27016207 and 3 more]; POM121 (IntAct) [PMID 12791264, 14681455, 23090414, 24315095, 26416747, 27016207 and 3 more].
RANBP2 is in a complex with RAE1 (IntAct) [PMID 12791264, 14681455, 23090414, 24315095, 26416747, 27016207 and 3 more]; RANGAP1 (IntAct) [PMID 14681455, 22194619, 22464730, 27160050]; SEC13 (IntAct) [PMID 12791264, 14681455, 23090414, 24315095, 26416747, 27016207 and 3 more]; SEH1L (IntAct) [PMID 12791264, 14681455, 23090414, 24315095, 26416747, 27016207 and 3 more]; TPR (IntAct) [PMID 12791264, 14681455, 23090414, 24315095, 26416747, 27016207 and 3 more]; UBE2I (IntAct) [PMID 14681455, 22194619, 22464730, 27160050].